GOBP_TRANSFORMING_GROWTH_FACTOR_BETA2_PRODUCTION
Homo sapiens, MSigDB 2026.2.Hs, GO biological process

transforming growth factor beta2 production

Exact source: GO:0032906

Members (6):
- BMPR1A (bone morphogenetic protein receptor type 1A)
- GATA6 (GATA binding protein 6)
- HIF1A (hypoxia inducible factor 1 subunit alpha)
- SMAD3 (SMAD family member 3)
- SMAD4 (SMAD family member 4)
- TGFB2 (transforming growth factor beta 2)
